Organism: Homo sapiens
Source: ChEA3 tissue library, innate immunity
Content: genes co-expressed with the factor in samples of this tissue

Co-expressed genes (300):
CTB-159G17.3, IGHVII-20-3, IGHVII-30-43, AC004824.1, AC004824.2, RASL10B, AC073657.1, AC090154.1, AL691477.1, NECTIN4-AS1, DACT3, AC005086.2, AL645728.1, AC093826.1, AL353898.1, AC008759.1, FRMPD1, AC004953.1, MGC2752, AC131263.1, AC069542.1, AC007347.1, SFI1, POTEE, ZMAT5,
PTMAP5, NSRP1, RP11-176H8.1, AC111200.2, NRG4, AL354828.2, METTL2B, ADCY9, KIAA0586, SENP7, IZUMO2, ZNF383, INGX, SLC35E3, E2F3P2, ZNF556, AC024060.1, DAND5, TMEM120B, TSSC2, AC009977.1, UBE2Q2P2, ZNF396, TARS3, CDH3,
EBPL, NUP42, TRAPPC2, CDH18, LRRC57, TTLL10, CTB-159G17.4, COX6B1P3, ZNF788P, ZNF90P3, EML2, GABPB2, ZNF208, GTF2IRD2, RP11-270M14.1, NMNAT1, TMEM145, HLA-S, CEP112, CH17-60O17.11, IGHVII-44-2D, AC073333.1, ZNF766, MT2P1, AFMID,
TRIM73, MTRNR2L10, RP11-1113L8.6, ZNF724, CTD-2509G16.3, ELOCP33, FHL2, OSBPL10, PABIR3, S1PR3, C15orf40, SMG1P4, AC129778.2, INMT, ACTBP2, SLC25A16, CTD-2542C24.9, TSLIG3C, UBE2Q2P1, CDH12, AC110926.4, TBXA2R, ZNF567, SPATA4, WDR31,
CA5A, ACBD7, HLA-G, LRTOMT, MORN3, SLC60A2, YIPF4, RPL17P40, HLA-H, C17orf75, ZNF8, TVP23A, MRPS17P1, C6orf132, TRIM72, ZNF850, ZNF554, ZNF544, ZNG1E, AC010287.1, TMEM105, FAM221A, ANKRD10, ZNF347, HOOK2,
NANOG, RASEF, FAM9C, CDHR4, AGMAT, HLA-U, ZNF726, ZNF430, TRUB2, GRAMD2A, RP11-75L1.2, ZNF793, TVP23C, AC012454.4, CCDC57, TSPAN10, NPM1P27, XPNPEP3, HLA-W, ENSAP1, ACTG1P14, MPLKIP, RP11-217O12.1, ZNF506, CERCAM,
CTD-2228K2.2, HSD17B7, ZNF485, RPS6P20, SCNN1A, SPIRE2, HIGD1AP16, HSPE1P2, RASSF6, MAPK9, TBC1D27P, ZNF490, GPALPP1, ZNF891, ZNF320, AC009060.1, ZNF674, RP3-391O22.3, ZNF791, BNIP3P28, AF111168.1, MRPL48, KB-1410C5.4, ZNF426, SLC25A21,
ZBTB8A, VSIG1, PEX26, TADA2A, PDE4C, RNF168, VSTM4, DFFA, ZNF37BP, NKAP, AC004813.1, PNLIPRP1, MTPAP, AL354828.1, PCDHGA6, MT1P1, SLC16A4, DISP2, ZBTB3, APOBEC3D, PLPP2, TLE2, ADAMTSL3, GPC5, STAG3L5P,
TMEM266, WDR73, C2CD3, ZNF844, PKD1L2, TOR3A, SLC27A5, BCAS4, MYH3, ZNF669, MANSC1, GLUD1P5, ACSL6, CTD-2521M24.4, FAXDC2, RP11-76H14.5, SCAND2P, C2orf81, CD200, CH17-12M21.1, CABYR, MSH5, GHR, ZNF169, MTO1,
TYRO3, SLC28A2, PRMT1P1, PRSS27, FOXP1, GUSBP2, PSME2P2, ADGRD2, BTNL9, RP11-382D8.5, ARIH2, ZNF675, ZNF273, NCBP3, PKD2L2, ANKS4B, AC009967.3, HINFP, RP11-624J6.2, ZNG1C, PTGES3L, RPL18AP7, RP1-145M24.1, SPINK9, ZNF587,
RP11-330M2.4, KIN, CRYZL1, PTCD3, TMEM68, ZNF829, RPS24P12, RP11-598D12.1, BRDT, CFHR1, GTF2H2, STMND1, RP11-2I17.1, FAM153CP, DHODH, C6orf141, AP1M1, RIMS2, TMEM213, CNKSR3, CTC-454I21.3, ZNF483, CCDC150, RPS6KA5, CAPS,
ZNF583, CEP135, RP11-583F2.1, MARVELD2, FBXL18, ARL17B, RP11-307A17.2, ZNF665, BHMT2, OR7D2, TCF23, ALG14, ABHD1, RP11-791G16.2, SPECC1L-ADORA2A, RP11-644F5.10, FBXO22, ZNF70, SHROOM4, ZBTB8B, ZNF439, ZNF814, ECD, RPA2, EFCAB11

Transcription factor: ZNF283 (zinc finger protein 283)
